Relations of Saccharomyces cerevisiae GDE1 in curated interaction databases, through Pathway Commons

GDE1 interacts with CCR4 (BioGRID) [PMID 29158339]; CCT6 (IntAct) [PMID 19536198]; NAB2 (BioGRID) [PMID 19840948]; NET1 (IntAct/BioGRID) [PMID 16554755]; PEX5 (IntAct/BioGRID) [PMID 11805837]; SSA1 (IntAct/BioGRID) [PMID 19536198]; SSA2 (IntAct/BioGRID) [PMID 19536198].